ZFP82 (ZFP82 zinc finger protein)
Homo sapiens, ChEA3 tissue library, urinary

Content: genes co-expressed with the factor in samples of this tissue

Co-expressed genes (300):
ZNF850, ZNF268, ZNF568, ZNF724, ZNF99, ZNF234, ZNF829, ZNF8, ZNF283, ZNF169, ZNF549, AL049794.1, ZNF567, ZNF714, RP11-428G5.7, ZNF329, ZNF273, CIMIP5, GDF5-AS1, ZFP14, RP11-2I17.1, FRRS1L, SAG, PDCD6IPP2, FLVCR1,
DMBT1L1, ZBTB3, ZFP30, AP4S1, ZNF483, DRAXIN, DSTYK, ZNF793, AC074019.2, CENPL, RP11-209M4.1, GPR82, ZNF765, ZNF716, MSS51, PHLPP2, ZNF382, MORN3, P2RX5-TAX1BP3, POM121L14P, ZNF570, ZNF566, BCL2L14, PLEKHA3, RNFT2,
CACNA1A, ZNF677, PDE12, SCAI, ZNF835, UBXN2A, ZNF660, NUDT19, AL354828.1, LA16C-431H6.6, CYP3A43, CTRC, RP11-111M22.2, MPLKIP, OPRD1, ADAM29, ZNF20, ZIM3, CRX, SLC30A10, OTUD6A, BEND2, ZNF551, SNIP1, CA6,
NLRP12, USP8, IRGQ, SPATA21, SLC60A2, SENP5, GOSR1, TMEM170A, CRLF3, CCL16, ZNF492, MTPAP, ZNF26, FAM9C, RP11-296E7.1, ZNF790, ZNF891, ZBTB8B, MTX3, ATP6V0A2, ZNF620, MYCBPAP, KCNJ14, ZNF264, ZNF674,
ZNF546, CHST6, GPALPP1, FAAP24, FAM227A, ZNF619, ZNF426, ZC3H12D, C3orf62, RP11-444E17.6, MDS2, KCNA7, AC136289.1, CIROZ, FBXL18, TLCD3B, ZNF90P3, OR7D2, CTD-2547L16.3, CEP76, CICP5, ZNF843, MAPKAPK5, MEIOC, ASB11,
UQCRHL, IZUMO2, TRMT10B, PRR23C, CPSF2, BMPR1A, DNAH2, CNBD2, HELB, SUV39H2, TSLIG3C, FUT1, NKAP, MKRN9P, EIF4E, TCEANC2, SLC24A4, CTD-2521M24.4, ZNF605, ORC6, MTO1, BCAS4, FAM221A, ZNF70, RP11-473P24.2,
ESCO2, ZNF639, HDIP1, CHST5, ZNF230, FZD3, NPFFR1, TUBGCP4, ZNF726, HNRNPA1P54, CEACAM8, ZNF225, SMYD4, C17orf75, LSM11, CEP43, ZNF470, ATCAY, ZNF557, TMEM266, TSSC2, ZNF383, RBM28, RPLP0P2, ZNF431,
ZNF451, USP49, ART3, ZNF527, GRM6, DDX25, ZNF461, AFG2A, HAUS3, KIR3DX1, PSPN, CTCFL, TAF1L, GK5, ZBTB8A, LINC02210, RP11-44F14.1, HINFP, ZNF556, PTGES3L, MRPS17P1, AGO3, TYW5, ZNF548, FCRL2,
PCDHA10, S100PBP, NRDE2, STRC, ABHD1, ZNF614, CYP1A2, DNAL1, PCDHGB8P, METTL2A, ZNHIT3, TCEANC, KIN, AC105339.1, CEP57L1, GLB1L3, RAD51D, ZCCHC8, RP11-386I23.1, TCF23, IBA57, ANGEL2, THAP6, SPN, ZNF286B,
SLC19A4P, AMD1P4, HINT3, RP11-849F2.7, MED15P9, LCTL, KAT7, SCYL3, RP11-586D19.1, DNAJC24, CLN8, IZUMO1, NSRP1, ZNF529, SCRG1, RP5-994D16.11, ZNF583, LETM2, TAF8, RP11-307A17.2, ZBTB25, SCO1, ZNF490, SANBR, RAD1,
PAPOLG, ZNF347, RP11-58E21.1, LAT2, DNAAF1, GFI1B, GLRA1, FNBP1P1, RP11-570L14.1, CFAP107, NANOGP1, CDHR4, ZSCAN29, RP11-270M14.1, CNKSR3, RPS6KA5, RBM22P2, TMEM236, PCDHGA8, C2orf81, OR51E2, LRRC37A9P, IFT81, ASB18, PCDHA9,
LYRM4, AK9, PAAF1, ATP1A4, RP11-390M11.1, SLC25A53, VENTXP4, CFAP97D1, COX6B2, ATP1B4, C12orf43, SCAND2P, XPNPEP3, FCAR, ZNF678, ZKSCAN3, A1BG, ZNF774, DNAJC5B, RP11-286N22.8, GFOD2, CTD-2501B8.1, OTUD3, CACNB4, PTCD2
